GO term: RNA methylation
Species: Drosophila melanogaster
Database: Gene Ontology annotations
Description: Posttranscriptional addition of a methyl group to either a nucleotide or 2'-O ribose in a polyribonucleotide. Usually uses S-adenosylmethionine as a cofactor.
Identifier: GO:0001510
Parent terms: is a RNA modification; is a macromolecule methylation
Child terms with annotated genes: tRNA methylation (25); rRNA methylation (22); 7-methylguanosine cap hypermethylation (8); RNA (guanine-N7)-methylation (5); snRNA methylation (5)
Aspect: biological process
Evidence codes: ISS sequence or structural similarity

Genes annotated directly (2):
- Mettl14 (Methyltransferase like 14): involved in, ISS
- Mettl3 (Methyltransferase like 3): involved in, ISS

Further genes annotated to more specific terms (62):
- CG10903 (uncharacterized protein)
- CG10909 (uncharacterized protein)
- CG11109 (uncharacterized protein)
- CG11837 (uncharacterized protein)
- CG12128 (uncharacterized protein)
- CG1239 (uncharacterized protein)
- CG12822 (uncharacterized protein)
- CG12863 (uncharacterized protein)
- CG13807 (uncharacterized protein)
- CG14100 (uncharacterized protein)
- CG14618 (uncharacterized protein)
- CG14683 (uncharacterized protein)
- CG17807 (uncharacterized protein)
- CG18048 (uncharacterized protein)
- CG18528 (uncharacterized protein)
- CG18596 (uncharacterized protein)
- CG32281 (uncharacterized protein)
- CG33172 (uncharacterized protein)
- CG3368 (uncharacterized protein)
- CG34195 (uncharacterized protein)
- CG3527 (uncharacterized protein)
- CG4045 (uncharacterized protein)
- CG8097 (uncharacterized protein)
- CG8545 (uncharacterized protein)
- CG8939 (uncharacterized protein)
- CG9386 (uncharacterized protein)
- Fib (Fibrillarin)
- fid (fire dancer)
- Lsm10 (Lsm10)
- Lsm11 (Lsm11)
- Mettl2 (Methyltransferase like 2)
- Mettl4 (Methyltransferase like 4)
- Mettl5 (Methyltransferase like 5)
- Mrm2 (Mitochondrial rRNA methyltransferase 2)
- Mt2 (Methyltransferase 2)
- mtTFB1 (Mitochondrial Transcription Factor B1)
- mtTFB2 (mitochondrial transcription factor B2)
- nop5 (nop5)
- Nop56 (Nop56)
- Nopp140 (Nopp140)
- Nsun2 (NOP2-Sun domain family, member 2)
- Nsun5 (Nop2/Sun-like domain containing protein 5)
- Rnmt (RNA guanine-7 methyltransferase)
- rswl (roswell)
- scaRNA:MeU2-C28 (small Cajal body-specific RNA : MeU2-C28)
- scaRNA:MeU2-C41 (small Cajal body-specific RNA : MeU2-C41)
- scaRNA:MeU4-A65 (small Cajal body-specific RNA : MeU4-A65)
- SmB (Small ribonucleoprotein particle protein SmB)
- SmD3 (Small ribonucleoprotein particle protein SmD3)
- SmE (Small ribonucleoprotein particle protein SmE)
- SmF (Small ribonucleoprotein particle protein SmF)
- SNRPG (Small nuclear ribonucleoprotein G)
- Tgs1 (Trimethylguanosine synthase 1)
- THADA (THADA)
- Trm1 (tRNA methyltransferase 1)
- Trm7-32 (tRNA methyltransferase 7-32)
- Trm7-34 (tRNA methyltransferase 7-34)
- Trmt112 (tRNA methyltransferase subunit 11-2)
- Trmt6 (tRNA methyltransferase 6 non-catalytic subunit)
- Trmt61 (tRNA methyltransferase 61)
- U3-55K (U3 small nuclear riboprotein factor 55K)
- wuho (wuho)
